Organism: Homo sapiens
Source: Probes & Drugs

Targets (5):
- CHRM1 (cholinergic receptor muscarinic 1): allosteric modulator; biochemical pActivity 5.5
- CHRM2 (cholinergic receptor muscarinic 2): allosteric modulator; biochemical pActivity 5.3
- CHRM3 (cholinergic receptor muscarinic 3): allosteric modulator; biochemical pActivity 5.1
- CHRM4 (cholinergic receptor muscarinic 4): allosteric modulator; biochemical pActivity 5.9
- TGR: biochemical pActivity 4.35

Compound: WIN 62,577
